Organism: Homo sapiens
Source: Enrichr library PFOCR Pathways 2023
Set type: genes read from a pathway figure of a published paper
Resource: https://pfocr.wikipathways.org/

Genes (27):
CD36, FFAR1, FH, FLNB, GLUD2, MDH2, MPC1, MPC2, OGDH, PCK2, PDHB, PDHX, PDK1, PDK2, SDHC, SLC25A1, SLC25A10, SLC25A12, SLC25A13, SLC25A15, SLC25A18, SLC25A20, SLC25A22, SLC25A29, SLC25A42,
SLC27A1, UCP2

Gene set: PMC7697104 F1
Study: PMC7697104
